Transcription factor: ZNF76 (zinc finger protein 76)
Species: Homo sapiens
Database: ChEA3 tissue library, prostate
Content: genes co-expressed with the factor in samples of this tissue

Co-expressed genes (300):
KLC4, PTOV1, DXO, PCED1A, USP20, RFNG, TJAP1, CUL7, RXRB, GIGYF1, LZTR1, LMF2, CMTR1, PPIL2, PPP6R2, ENTPD6, APBB3, ZNF335, RUSF1, PEX6, UCKL1, TLE5, ZMIZ2, QTRT1, DTX3,
HDAC10, SGSM3, PFKL, RAB11B, RHOT2, DPH7, PHF1, RGL2, RING1, SH3GLB2, TAFAZZIN, TMEM175, CXXC1, CUL9, FAM193B, ZMYM3, GAA, ZNF444, TBC1D17, KAT2A, TAF1C, ACBD4, SORBS3, CENPT, RANBP3,
TYK2, LAMB2, NPEPL1, TOP3B, HLA-C, TCEA2, ENGASE, CTDSP1, CLASRP, GGT7, PILRB, CHKB, VPS28, SUN2, IFT27, PGAP3, FZR1, NECAB3, GSTK1, SLC26A11, NOXA1, TOM1, TMEM259, FHIP2B, ULK3,
TESK1, P4HTM, TUBGCP6, FKBP8, TMEM94, PBX2, IDUA, ZFTRAF1, IL11RA, XAB2, ANAPC2, LEMD2, UNK, CPT1B, LRCH4, HEXD, PTPN23, CNPY3, ATG4B, BTBD2, AGAP3, SGSM2, ARFGAP1, CRAT, NAT9,
HDAC6, PCGF2, TAB1, PARP10, AP1G2, SCRN2, WDR6, EHMT2, BRAT1, CDK5RAP3, YIPF3, NISCH, TSC2, NPDC1, TMC4, ZNF358, RECQL5, ZBTB22, YJU2B, DELE1, D2HGDH, CPSF1, NXF1, KMT2B, PATZ1,
PDLIM7, SH2B1, CALCOCO1, ACADVL, TEPSIN, EML3, COQ4, AKAP17A, CDK10, PABPC1L, DNAJC4, CRELD1, GRK2, NBEAL2, NUCB1, MAU2, TMEM214, ATF6B, MTCH1, STXBP2, RBCK1, ACTR1B, HGSNAT, MED12, PLD3,
PPP1R12C, AC093838.4, SGSH, ARHGAP33, PKN1, SLC35H1, CAMTA2, ABR, ZDHHC8, GRAMD1A, GABBR1, NAPA, PLA2G6, POFUT2, EXOC3, DOCK6, ATP13A1, LRSAM1, SYMPK, SERPINB6, UBA7, DUS1L, PCIF1, MBD6, HCFC1R1,
ARHGEF1, SLC12A7, UPF1, ULK1, RNF31, TNFSF12, DENND6B, PLXNB2, PPP2R3B, GLI4, TSNARE1, CC2D1A, FRS3, PICK1, MAN2C1, DDX39B, CDK9, AKAP8L, RHBDF1, HMG20B, CCDC159, ITM2C, KRABD3, MAN2B1, ZNF783,
EBF4, MAPK8IP3, CIRBP, GPR108, ANKRD13D, NECTIN2, USF2, PLXNB3, FBXW4, SYNGR1, CTBP1, TMEM129, DBNL, CIZ1, ZNF316, KLHL22, HSF4, E4F1, INPPL1, WBP2, TLE2, GAK, CD151, SHISA5, HDAC5,
UBXN6, CST3, ME3, ATAT1, TSPOAP1, TSC22D4, SKIC2, GNB2, IRF3, PI4KA, CD81, FCGRT, PRKRIP1, TPCN1, GRIK5, CDK20, SDR39U1, FLYWCH1, DPP7, DGCR2, FAAP100, SELENOO, PRKCSH, CBX7, ZDHHC1,
TMEM8B, HLA-A, GGA1, PDK2, HLA-DRB1, CERS4, BCAM, OTUD5, VPS52, LDB1, TFEB, PABPN1, THRA, SUPT5H, SIPA1, TMEM219, PGLS, SYNGAP1, FOXP4, EPHB6, PYROXD2, ZNF862, SLC25A6, CSNK1D, TMUB2,
SEMA4C, PAN2, MUS81, TCIRG1, OBSL1, METTL3, ARSA, SHC2, FASTK, CNOT3, HLA-B, BAP1, CCHCR1, PLCG1, SYVN1, SHARPIN, ADAMTS13, STARD3, CLK2, HDAC7, PNKP, VPS9D1, SIN3B, ZNF692, TMEM205
